Gene list: Lung v1-L1-CD4 T
Species: Homo sapiens
Database: Enrichr library Azimuth 2023
Set type: marker genes of a cell type
Resource: https://azimuth.hubmapconsortium.org/

Genes (9):
- BCL11B (BCL11 transcription factor B)
- CAMK4 (calcium/calmodulin dependent protein kinase IV)
- CD6 (CD6 molecule)
- IL7R (interleukin 7 receptor)
- ITK (IL2 inducible T cell kinase)
- LEF1 (lymphoid enhancer binding factor 1)
- MAL (mal, T cell differentiation protein (MAL blood group))
- MALAT1 (metastasis associated lung adenocarcinoma transcript 1)
- TRAT1 (T cell receptor associated transmembrane adaptor 1)
